Compound: Tubulin polymerization-IN-55
Species: Homo sapiens
Database: Probes & Drugs

Targets (15):
- TUBB1 (tubulin beta 1 class VI): biochemical pActivity 5.51
- TUBB4B (tubulin beta 4B class IVb): biochemical pActivity 5.51
- TUBB (tubulin beta class I): biochemical pActivity 5.51
- TUBA1B (tubulin alpha 1b): biochemical pActivity 5.51
- TUBA1C (tubulin alpha 1c): biochemical pActivity 5.51
- TUBA1A (tubulin alpha 1a): biochemical pActivity 5.51
- TUBB3 (tubulin beta 3 class III): biochemical pActivity 5.51
- TUBA3E (tubulin alpha 3e): biochemical pActivity 5.51
- TUBB8 (tubulin beta 8 class VIII): biochemical pActivity 5.51
- TUBB6 (tubulin beta 6 class V): biochemical pActivity 5.51
- TUBB4A (tubulin beta 4A class IVa): biochemical pActivity 5.51
- TUBB2A (tubulin beta 2A class IIa): biochemical pActivity 5.51
- TUBB2B (tubulin beta 2B class IIb): biochemical pActivity 5.51
- TUBA4A (tubulin alpha 4a): biochemical pActivity 5.51
- TUBA3C (tubulin alpha 3c): biochemical pActivity 5.51
